Organism: Sus scrofa
Source: Gene Ontology annotations
Aspect: cellular component
Evidence codes: IBA biological aspect of ancestor; IEA electronic annotation

Genes annotated directly (2):
- DCTN1 (dynactin subunit 1): part of, IBA; IEA
- PAFAH1B1 (platelet activating factor acetylhydrolase 1b regulatory subunit 1): part of, IBA; IEA

Genes annotated directly: part of, IEA (9):
SPTBN5, RP1, SHTN1, DYNLL1, TTBK1, FNTA, DYNLL2, HDAC6, FNTB

Genes annotated directly: part of, IBA (5):
KIF21B, KIF4A, MAP1A, MAP1B, MAP1S

Further genes annotated to more specific terms (106):
- A0A287AFW9
- A0A287AT10
- A0A287AYW1
- ACTB (actin beta)
- ACTR10 (actin related protein 10)
- ACTR1A (actin related protein 1A)
- ACTR1B (actin related protein 1B)
- AURKA (aurora kinase A)
- AURKB (aurora kinase B)
- BIRC5 (baculoviral IAP repeat containing 5)
- BORCS5 (BLOC-1 related complex subunit 5)
- CAPZA1 (capping actin protein of muscle Z-line subunit alpha 1)
- CAPZB (capping actin protein of muscle Z-line subunit beta)
- CDCA8
- DCTN2 (dynactin subunit 2)
- DCTN3 (dynactin subunit 3)
- DCTN4 (dynactin subunit 4)
- DCTN5 (dynactin subunit 5)
- DCTN6 (dynactin subunit 6)
- DNAAF19 (dynein axonemal assembly factor 19)
- DNAH1 (dynein axonemal heavy chain 1)
- DNAH10 (dynein axonemal heavy chain 10)
- DNAH11 (dynein axonemal heavy chain 11)
- DNAH12 (dynein axonemal heavy chain 12)
- DNAH14 (dynein axonemal heavy chain 14)
- DNAH17 (dynein axonemal heavy chain 17)
- DNAH2 (dynein axonemal heavy chain 2)
- DNAH3 (dynein axonemal heavy chain 3)
- DNAH5 (dynein axonemal heavy chain 5)
- DNAH6 (dynein axonemal heavy chain 6)
- DNAH7 (dynein axonemal heavy chain 7)
- DNAH8 (dynein axonemal heavy chain 8)
- DNAH9 (dynein axonemal heavy chain 9)
- DNAI1 (dynein axonemal intermediate chain 1)
- DNAI2 (dynein axonemal intermediate chain 2)
- DNAI3 (dynein axonemal intermediate chain 3)
- DNAI4 (dynein axonemal intermediate chain 4)
- DNAL4 (dynein axonemal light chain 4)
- DRC1 (dynein regulatory complex subunit 1)
- DRC2 (dynein regulatory complex subunit 2)
- DYNC1H1 (dynein cytoplasmic 1 heavy chain 1)
- DYNC1I1 (dynein cytoplasmic 1 intermediate chain 1)
- DYNC1I2 (dynein cytoplasmic 1 intermediate chain 2)
- DYNC1LI1 (dynein cytoplasmic 1 light intermediate chain 1)
- DYNC1LI2 (dynein cytoplasmic 1 light intermediate chain 2)
- DYNC2H1 (dynein cytoplasmic 2 heavy chain 1)
- DYNC2I1 (dynein 2 intermediate chain 1)
- DYNC2I2 (dynein 2 intermediate chain 2)
- DYNC2LI1 (dynein cytoplasmic 2 light intermediate chain 1)
- DYNLRB1 (dynein light chain roadblock-type 1)
- DYNLRB2 (dynein light chain roadblock-type 2)
- DYNLT1 (dynein light chain Tctex-type 1)
- DYNLT2 (dynein light chain Tctex-type 2)
- DYNLT2B (dynein light chain Tctex-type 2B)
- DYNLT3 (dynein light chain Tctex-type 3)
- DYNLT4 (dynein light chain Tctex-type 4)
- DYNLT5 (dynein light chain Tctex-type family member 5)
- F1SBY7
- HAUS1 (HAUS augmin like complex subunit 1)
- HAUS2 (HAUS augmin like complex subunit 2)
- HAUS4 (HAUS augmin like complex subunit 4)
- HAUS5 (HAUS augmin like complex subunit 5)
- HAUS6 (HAUS augmin like complex subunit 6)
- HAUS7 (HAUS augmin like complex subunit 7)
- HAUS8 (HAUS augmin like complex subunit 8)
- INCENP (inner centromere protein)
- KATNA1 (katanin catalytic subunit A1)
- KATNAL1 (katanin catalytic subunit A1 like 1)
- KATNB1 (katanin regulatory subunit B1)
- KATNBL1 (katanin regulatory subunit B1 like 1)
- KIF12 (kinesin family member 12)
- KIF15 (kinesin family member 15)
- KIF16B (kinesin family member 16B)
- KIF17 (kinesin family member 17)
- KIF18A (kinesin family member 18A)
- KIF18B (kinesin family member 18B)
- KIF19 (kinesin family member 19)
- KIF1C (kinesin family member 1C)
- KIF20A (kinesin family member 20A)
- KIF20B (kinesin family member 20B)
- KIF21A (kinesin family member 21A)
- KIF22 (kinesin family member 22)
- KIF23 (kinesin family member 23)
- KIF27 (kinesin family member 27)
- KIF2A (kinesin family member 2A)
- KIF2B (kinesin family member 2B)
- KIF2C (kinesin family member 2C)
- KIF3A (kinesin family member 3A)
- KIF3B (kinesin family member 3B)
- KIF3C (kinesin family member 3C)
- KIF5B (kinesin family member 5B)
- KIF5C (kinesin family member 5C)
- KIF7 (kinesin family member 7)
- KIF9 (kinesin family member 9)
- KIFAP3
- KIFC1 (kinesin family member C1)
- KIFC2 (kinesin family member C2)
- KIFC3 (kinesin family member C3)
- KLC1 (kinesin light chain 1)
- KLC2 (kinesin light chain 2)
- KLC3 (kinesin light chain 3)
- KLC4 (kinesin light chain 4)
- LOC110259833 (kinesin-like protein KIF19)
- NME8 (NME/NM23 family member 8)
- NUDCD3 (NudC domain containing 3)
- SNX4 (sorting nexin 4)

GO term: microtubule associated complex
Any multimeric complex connected to a microtubule.
Identifier: GO:0005875
Parent terms: is a protein-containing complex; part of microtubule cytoskeleton
Child terms with annotated genes: dynactin complex (12); kinesin complex (36); katanin complex (4); dynein complex (44); chromosome passenger complex (6); HAUS complex (7)
